Organism: Homo sapiens
Source: Comparative Toxicogenomics Database

Marker or mechanism genes (10):
- ABCB1 (ATP binding cassette subfamily B member 1): PMID 19625010
- AKT1 (AKT serine/threonine kinase 1): PMID 21041608
- APOL2 (apolipoprotein L2): PMID 17205118
- CALM1 (calmodulin 1): PMID 17205118
- CALM2 (calmodulin 2): PMID 17205118
- CAMK2B (calcium/calmodulin dependent protein kinase II beta): PMID 17205118
- CNR1 (cannabinoid receptor 1): PMID 19016476
- FDFT1 (farnesyl-diphosphate farnesyltransferase 1): PMID 17205118
- GCC1 (GRIP and coiled-coil domain containing 1): PMID 17205118
- SCARB1 (scavenger receptor class B member 1): PMID 17205118

Disease: Marijuana Abuse
Identifier: MESH:D002189
